intermediate stratum of r9BM
Mus musculus (genes given as human orthologs), Harmonizome dataset Allen Brain Atlas Adult Mouse Brain Tissue Gene Expression Profiles

Set type: tissue
Association: gene-tissue associations by differential expression of gene across tissues
Measurement: gene expression by in situ hybridization

High expression (1096):
SLC25A25, SPOPL, GALNT12, ZNF408, JKAMP, PIGW, MTAP, GTF2B, PTPRT, PLK1, ANGPTL1, SELENOV, FGF13, MTF2, PRSS38, ARMC10, REEP5, CLYBL, IHO1, PPP2R1B, BMPR2, SACK1H, SDR16C5, TMOD3, SLC38A9,
MDGA1, PEX5L, ELMOD3, AQR, CNIH3, MRPL46, GUCY1A2, EIF3F, TENT5D, LOXL3, RAN, TRAK1, MRNIP, NLRP2, TWNK, RPH3AL, STARD4, EEF1A1, AURKB, EIF4G2, GAB3, AGPAT3, LOC100129361, DCN, KLHL15,
HOXD4, UBQLNL, KAT8, PNPLA7, NUDCD1, STC1, AURKA, CRH, POLR2B, TRAPPC1, BRAP, LCMT2, PASK, MED8, ENTREP1, ZC3H6, L3HYPDH, TMF1, GSR, NRCAM, RTKN, MDC1, ALG2, H1-8, FOXI1,
ELF4, KCNG1, NPC1L1, BTBD1, CDKN2B, GJD2, DISP2, NOC3L, ERAP1, TRAF5, OVCA2, DPYSL4, BAZ2B, MAP3K20, FIG4, NDUFAF2, TTC27, PDE4B, ANO2, SLC35B2, BIN1, KRTCAP2, SMTNL2, ABCC2, HDHD3,
MKI67, F7, CTBP1, CHURC1, TLE6, GCNT3, HARS2, APBB2, TIMM22, ABCB11, PARVB, FAM170A, ITGA11, GPSM3, CNDP1, LIG3, PPP1R3A, CLTA, CENPK, SPRR1A, ARHGAP44, CD5, CCT2, FXR1, INSIG1,
GNG11, ABTB2, RUNX1, GALNT15, SNAP91, CCKAR, ACOT8, TMEM202, ECSIT, TMEM163, ZMYND8, SHOX2, EXOG, PTPMT1, MAN1B1, B4GALNT3, PALB2, G6PD, CCT8, LDLR, EGLN3, LGSN, RTTN, TSPYL5, GPR37,
PCYT1A, PTPN18, CIMAP1A, CREB3L1, ATP5F1A, KRT32, TCFL5, ALOX5, TMEM114, RBM3, UBE2O, DNAH11, ACSL1, IL20RA, CEPT1, SCRIB, C3orf38, SFN, CCNDBP1, EIF5, LHX5, EEA1, PSMB6, VDAC3, BPNT2,
ADAMTS16, POU4F1, AVL9, POU4F3, NEURL4, C3orf52, SUPT3H, RTKN2, BMPR1B, LSM14B, CXCL16, NALF1, PLA2G10, CTSW, GPR26, CCDC66, NIPAL4, LMO2, ZC2HC1C, TMEM150C, ADCY3, ACTC1, RANBP1, HOXB13, SEPTIN7,
TOP2A, ME1, RIMS4, BCAP31, GP2, FADS3, MSMO1, C1orf210, SNX8, AJUBA, SNX22, SINHCAF, LRRC10B, DNAJA1, ETV3, EFHD1, RUSC2, MCM9, SLCO3A1, AKAP6, ACTA1, GUK1, UNC5B, C1QTNF9B, SPEN,
APC2, SACK1E, CDK5, HSF4, RGS19, DENND5A, NDUFA2, TTC9, GBE1, GNAT1, COX6A1, GPR45, HTR2A, ADRA1D, CCT7, TSC22D1, SNCG, SLC25A31, MCRIP2, EEF2, PTPRCAP, CCDC61, FUT4, PNRC1, PTDSS1,
CPA5, GDF15, NECAB2, ZNRD2, TAGLN3, HLX, CRADD, CD300LG, GABRG1, NSMCE1, EIF4ENIF1, GFI1B, LHX4, FAM120A, CSTB, ACTA2, SIN3A, DNAJB7, NFE2L2, SLC5A1, ATF4, PTK7, DNMT3B, ADIPOR2, H3C8,
TSSC4, CPSF2, PREP, CLASP2, BEX3, NCOA4, SGK2, MSH6, POU2F1, AIF1, SRPRB, ZNF503, GPATCH8, OGFOD3, RARA, CCDC47, NDUFAF1, PIK3C3, FGFR2, ATP5PB, DMWD, DNAJC3, MDK, SAXO1, TAF1D,
RAB11FIP5, ARID1A, SPATA20, CXCL3, COPS5, FAM217B, RABEP2, NOX1, SLC39A9, TMEM201, MGAT5B, ADAM19, UTP6, UBA3, PARPBP, STAC, PLK3, XCL1, TSHZ2, FRMD4B, MAP4K5, NDNF, CIMAP1D, ESS2, KXD1,
TMED5, ERMP1, EIF3D, SNRPD2, MARCHF8, GAS1, FRS3, GPRIN2, TAF13, IRAK1, PCGF3, NFKBIE, FSD1, LAMP1, KCNJ12, MED4, SCNN1G, IGSF3, APLNR, FJX1, TTLL9, SLC35H1, C2orf42, GDAP2, THOC5,
PPP1R11, GRIN3B, RRAGC, EDIL3, KREMEN2, KANK1, PAM16, TMEM160, CCR6, SPACA3, TULP4, RPS6, PDK3, NAA60, ASB2, TMEM169, FRRS1, SRD5A3, YWHAH, TTF2, GMFB, BACH2, PLLP, ZNF750, ADAMTSL2,
KRT26, ACP6, STX17, PLA2G6, KRT31, ZFYVE16, IQSEC3, RIBC1, WASHC5, SLCO6A1, WNT2B, ELP3, TMPRSS5, SH3BGRL2, TSHB, TRPV1, HMGCS2, SPMAP2, SDR39U1, NDUFS8, LYRM9, ABCA4, GAB2, PLCXD2, CFAP20,
ATRAID, MUS81, TADA2B, FMC1, KCP, COPA, OSGIN1, MAST4, UTP3, MCRS1, SFRP1, MYB, GPER1, SLC68A1, LRRIQ4, MLXIPL, TRMT112, RASGRP3, DHRS13, ARRDC2, ABCD4, TRIP13, PATL2, SDHD, PKIG,
EMD, UBASH3A, FKTN, FRMD4A, DSE, BBC3, CSDE1, DYNC1LI2, ERAS, SEMA3C, DIP2A, CLDN12, ZNF251, PIP5K1B, LRRC8A, PYCR3, SULT4A1, PREB, THUMPD2, IFT54, ANKRD55, NFAM1, KCNA6, AGO2, HS3ST1,
NUDT22, BTD, MMAA, DRAM2, LRRC8E, CCDC32, RASSF2, ARID1B, PLAAT3, PLXNA3, DENND3, CCDC34, CABP2, APP, TMEM220, IL12RB1, PITPNM3, ATG16L1, ZC3HAV1L, CCL3L3, MC3R, SPDL1, MAML3, YWHAG, BIN3,
ADM, GBA1, SETBP1, OAZ2, VRTN, GCNT2, GABRA6, DENND2C, FAM170B, MLLT11, ATP11A, WEE2, SFRP4, BMP5, TMC2, WASHC1, ALX1, TESK1, LRP11, LIPI, RAX, CPAP, RAD9B, TAAR2, TMUB2,
COP1, TXN, ESD, ZNF786, PNPT1, MORF4L1, CD5L, RNF20, FAM209B, TOR1AIP2, SMIM14, SLC15A3, GJB1, KANK3, UBE2V2, EIF4G1, AQP9, AIFM2, STAT5A, EEFSEC, YWHAB, PCBP3, OR2T6, HAX1, BRMS1L,
PGF, SLC26A5, PLA2G4A, MOB3B, DHRS9, VDAC1, HSPB1, FAM124B, OXSR1, KRTAP15-1, GAL3ST4, HMBOX1, CASP8AP2, MARCHF5, ETAA1, TEFM, ABHD11, LIG1, NTF4, TNS2, HDAC9, TEX55, SLC10A5, PAFAH1B1, SLC35F6,
PPP1R7, NOD2, TLK2, LGR5, UPK1B, HGH1, SGSM3, UTP15, PSMA6, DRC10, SLC22A13, ANKRD28, HEXA, PHF20, SPOCK2, ABCA2, LY75, CDC16, FAM193A, GJB5, LRMDA, ATP6V1B2, PIH1D1, SLC2A5, NDUFB2,
CAST, CDC5L, UBR4, GAB1, ZNF358, SLC16A10, RPUSD4, PEAR1, ELOVL1, FBXO3, SEC16B, RAP2C, CASS4, NDRG3, CATSPERB, MAGEB18, DCTD, ITFG1, WNT1, LPAR3, GJA8, PARD6G, EPHA8, KANSL2, SLC25A27,
FBXO28, C11orf58, CENPP, VPS26C, BARX2, RHOA, ATP1B4, ORC3, FGB, LDHD, MRPL32, COPS6, ANTKMT, WNT8B, SYT8, TGM5, HOXD3, SERPINF1, DLX5, ODF2L, SLC10A6, USO1, MTCL3, TEX28, ST8SIA4,
BIVM, STRAP, KLHL34, ENDOG, ITGA3, SNRNP35, IQCF1, SFRP2, MCCC1, REM1, METTL26, MT-ND3, POLR1C, PDPN, M6PR, PDCL, SLC6A9, PRDM9, YARS1, PNMA5, NUP133, YPEL4, WDR41, COL24A1, KLHL12,
PLEKHS1, CEP164, ZFP41, MR1, CERT1, CMSS1, SLC22A3, TMEM11, OR52L1, GTF2A2, GATAD1, PLEKHM1, DGKE, ANKRD33, CRTAC1, CNOT6, TSC22D4, TMEFF1, EDEM1, DCST1, GATA2, PARN, TNFRSF21, CHODL, FDPS,
POLR3A, KLHL14, FRMPD1, ESPL1, SSPOP, ZMAT3, RIMOC1, KCNK13, GPR82, RUFY4, ELAC2, MAP2K2, TRAM2, PDCD6, VEGFB, ABHD10, NEFL, FBXL9P, CD80, MEIS3, MFSD6, TCHP, LOC101929469, ATP9B, GTSE1,
KCNE2, DERL3, TPH2, GEMIN5, DNMBP, BACE1, ZSWIM2, EXOSC3, SKP2, FGF19, HOXC9, PCF11, TPPP3, MDM4, PPP1CA, USP53, EVPL, MPP4, PGM1, SZT2, KLHDC2, MMP15, NTRK3, MCM3, KLC4,
GLT1D1, GIMAP4, PCSK4, PHKB, BDKRB2, CRAT, CLASP1, ATP6V0A1, MAEA, MYOT, PCSK7, SPATA22, TIGD4, PPIL1, ACLY, SHISAL2B, PIGP, PTGDR2, OXA1L, TRMT11, PLSCR5, OR6S1, JUND, SOS1, PHAX,
WDHD1, HOXA9, CRLF2, GABPB2, MPZ, SMOC2, STAT3, ALG9, MPZL2, DDX39A, NUBPL, OPTN, RBM19, TASL, HLF, MOK, MARCHF10, ATG12, FGGY, ARF4, PLD5, KRT35, SLC38A2, UBE3A, SPATA7,
OAZ1, ATPSCKMT, ACSM5, ENPP4, DOK4, TMEM63A, LYZL1, ACADS, HEMK2, SLC25A37, CCDC177, B4GALNT2, APAF1, BPIFA3, APBB3, VCP, IKBKB, ZNF628, DECR1, RIT1, KIF13B, ITGB1BP1, PHB2, ZC3H12C, CSK,
NME5, TCF25, DBT, LRRC15, PGLYRP1, COX7B, RAB29, EPS15L1, MTCH1, RSPO3, SLC51A, MIX23, UCK1, DSG2, LAG3, ADHFE1, GREB1L, TRMT6, QPRT, CLDN11, OBI1, ZNF664, ZNF474, ZNF341, FAM174A,
ANLN, GPR150, NFATC2IP, GTF3C5, SELENOI, CDC42EP5, ZBTB6, VPS37B, KLHL24, KIF3A, CFAP298, VCPIP1, CRYAB, AWAT1, SEZ6L2, HES6, MYC, CD164, GNPNAT1, NOL7, PADI2, GPN3, RAB20, TROAP, MTMR2,
ERP27, CTF1, TGFB3, ADTRP, APC, ATP2A2, CAPN3, AQP5, SMU1, TTC39A, CFAP418, MEA1, GRAMD2B, CEP120, TRIM63, EPB41L3, OLFM2, CD109, MBD4, WDR31, POLR3E, VAMP1, LAYN, ATRX, LAP3,
RCL1, STAT1, CHMP1A, CNTD1, PPCS, EPS8L3, MGST3, PIEZO1, IDE, ATP13A2, CBX8, IGF2R, PATZ1, HNF4A, LBX1, PTF1A, ENTPD1, COPS9, DTX1, ANKRD46, NME2, UBE2G2, MRPL22, CEP57, COPS3,
NCDN, MRPL39, ST3GAL3, TFPI, NUDT21, RBM4B, ADI1, SCARB1, FIGNL1, MYH13, ACAD9, DNAJB12, ACSL4, THY1, TEDC2, OCM, SERINC5, GTF3C6, PHB1, CAMSAP3, YWHAQ, LAMTOR2, ELAVL2, HGS, RBM44,
NR1D1, RYR3, TAS2R38, LGI2, EPB41L5, CHGA, SPRED2, TAFAZZIN, BAZ2A, VAPA, SGO2, HACD1, TAT, PRDM14, MRPS2, PLA1A, LRRC34, CADM4, INTS6L, IL31RA, CRK, LAX1, CCNL1, KMO, WNT4,
WDR81, AKR1E2, IQCK, PMEL, P2RX3, BLTP3A, TMEM230, TMC4, SHH, SCN9A, JUNB, COPB2, CCL19, AGTR1, PRKD1, ANKS1A, FAM20C, TMBIM1, SH3PXD2B, SIGLEC9, HMGA1, GABRP, SEPTIN4, PADI1, TXNDC8,
RPAP1, TMLHE, GOLGB1, IP6K1, NFYB, ZNF438, NRG2, CCNH, ATP6V1A, TBC1D19, MED31, TRAF7, ANKRD35, PDHA1, ACSM4, C1GALT1C1, PSMD1, PLD2, ARHGDIG, JARID2, PRPS1L1, ASPDH, SGPP1, PTS, SCEL,
PTX4, TPR, TBX21, DNAL1, ANXA13, C10orf90, PPP6R3, PIF1, SIRT2, THOC2, GPATCH2L, HAPLN2, MRPL19, ARL8A, PSMC6, MTREX, GSX2, TAS2R1, DPH2, GFRA3, BPIFB2, DSTN, KCNJ8, SLC26A8, OSCP1,
SMURF2, SNX6, DPY19L2, NDUFA1, SLC16A5, TMT1A, FBXO2, NXPE3, FMN1, FAM149A, SYCP3, OTOG, RPL4, ADGRL2, PKNOX1, OLIG2, ZBTB48, SLC25A17, PPARG, TTC34, CKAP2L, CLDND2, WT1, PRKCSH, PSMD13,
HSP90AB1, C1QBP, ESF1, IRF9, IP6K2, REEP1, TMEM250, NIPA1, ARHGEF10, PFN1, DRC2, LIPT2, USP49, RIDA, HSCB, TBC1D8B, KCNE3, APOM, FOLR2, C16orf78, SLC34A1, KCNA3, TINAG, HNF1B, GOT2,
BTK, DNMT3A, TMPRSS11F, BOC, NODAL, XYLT2, DMBT1, CATSPER1, DAZAP2, METTL14, ENO1, KIF1A, ODR4, CYTIP, BRD8, PEX11B, MMP11, GBP3, BCL2L12, NUCB1, REPS1

Low expression (502):
FBXO4, TBC1D10A, UBTD1, TOR3A, NARF, NIBAN2, CTPS2, SETD3, MRC1, CHRDL1, TACC3, CENPE, GRK4, OOEP, PDZRN4, MACROH2A1, AGPAT1, GSK3B, KCNK4, EMILIN1, ARMCX1, CCDC60, MAP10, MMP28, UACA,
EYA3, EPHA10, PRDM16, PCDHGA5, PSMD14, ENPP1, CCDC166, NUP107, IGFBP4, CSPG4, LDB2, MFAP3, LZTFL1, PRRT4, ATAD3A, SPAG7, IFFO2, ELL, GRIK2, FAM161B, BCL2L14, FBXO21, E2F7, BKGD, PCED1B,
POLA2, POGK, TMEM222, GXYLT1, HOXC10, GNAI2, CIRBP, GAPVD1, EDNRB, KCNJ1, ANKRD27, SIGLECL1, AMZ2, RCN3, SIKE1, FZD7, ASGR2, DGKH, CSRP2, CREB3L4, EIF3C, KCNK16, ANKRD26, FAM81A, SMIM24,
LYSMD4, DERL1, FAM133B, GLYCTK, TIMMDC1, TPGS1, RASSF10, MAFF, RPE, B2M, GIMAP6, C5AR2, PIP5K1C, MNT, TIA1, PSORS1C2, TFEB, EXT2, ELK4, ARMCX6, SRRT, SERPINF2, METTL25B, EHHADH, OR14J1,
PSD3, CTDSPL2, DNAI4, SMARCAD1, TUBGCP2, ARHGDIB, SLC46A3, MTA2, KCTD13, DCTN5, FGFR4, HVCN1, CYB561, NUSAP1, RRH, GFRA2, SDC3, MATR3, PROKR1, SLC35C1, CARF, MMP12, HSD17B12, PLAGL1, PTPN13,
PPIF, SH2D5, CFAP44, IL12RB2, MIF4GD, UBL7, SSUH2, MRPL38, ASRGL1, PLAT, LAMC3, CMKLR1, MPLKIP, RAC1, TREH, TRIM17, GAL3ST2, CNTROB, CHL1, BCAP29, CARD6, UBR7, BLK, CA5A, PRRG1,
DEF8, RPL22, UNC13B, DCHS1, KIRREL1, LRRC2, HNRNPU, VOPP1, CDK5R2, ATF7IP, SENP6, BRI3BP, IFNLR1, CLBA1, PSMB3, NOP14, INTS6, SLC7A11, ARHGAP9, RBM12, RAP1B, SPTBN4, OSBPL2, CES3, ZNF445,
RBM8A, GTF2A1L, CREB3L2, LCN2, MARCHF9, LHPP, ACOT9, CCDC9, CTU1, DOCK6, C1QTNF4, BBS9, ETF1, TMEM47, MICOS13, MRPL16, PHC2, ARL13B, HNRNPDL, DNAJB8, MND1, VWA3B, GIT2, RAI2, NPEPPS,
NDUFA5, BRINP1, ELAPOR1, GDAP1L1, SVEP1, MED13L, LRRC43, PIK3R2, RRS1, EXOC3L4, TP53I11, RPTOR, EXOC3, GPR39, NUDT3, AGBL5, CD6, TMEM86A, PRCC, ELP6, SAMD14, DAPP1, ZC3H12D, AEBP2, VPS9D1,
PUM2, KIF16B, CDCP2, TMEM150A, TOGARAM2, SASH3, ARK2N, C9orf78, EFHC1, FLOT1, LAMA5, CSRNP3, KCNIP3, RSL1D1, ZNF436, GGA1, PPDPF, CTSA, NTMT1, PIGS, WDR83, LRRTM1, SLC35G6, IMP4, MARK3,
CALR, MMP2, CNIH4, ZC3H10, PSMC3IP, ANKRD53, MRPS16, WIPI1, ACOT2, GSG1L, CCDC73, MLLT3, TMBIM6, LBH, MEGF6, LRRK1, LRP5, MRPS17, MAIP1, FLNC, NAGLU, PARP6, NAV2, CARS1, GRIA2,
PBXIP1, KCNC1, SPRY2, MAPK7, DSN1, CFAP90, TMEM167B, PRR16, MCCC2, U2AF2, WBP11, TPM3, DNAJA3, MON1B, CTXN1, UQCR11, C15orf40, TTC28, GATD1, BCAR3, RRP7A, MED17, PRSS16, EDEM2, CPOX,
INTS13, MRTFB, KIF6, PTN, TPK1, NAA35, GRM4, CHTF8, PTPRZ1, CD300E, TDP1, AFG2A, NNAT, RPP25L, LIN28A, RPS6KB2, B3GAT1, ARHGAP31, MTARC1, BCL7A, ICAM5, NCKAP5, MLLT1, IFRD1, FMOD,
VPS37D, BCO1, OAF, KY, PRKCG, ADRB1, ARFGAP1, FAM167A, HSF5, DNAJC28, CYREN, ITM2C, TIAL1, HEBP1, MBOAT2, MINDY2, CACNG3, LCAT, SMTNL1, OTUD6B, MAZ, CDK5RAP3, PABIR1, PCBP4, CTCF,
PPP1R3C, SLFN12L, TOE1, CD40, TMEM82, RDH5, TIGD3, DYNLT1, POLR3D, FKBP11, RICTOR, SNX25, IVNS1ABP, XRCC1, LTV1, SLC27A1, PPA2, TAF6L, IGFBP2, RHOT2, CPPED1, CXXC1, CDC40, SPON1, PALM,
GNB1, LCN8, WHR1, SERINC1, KCTD11, TMEM116, RIC1, ARPC5L, FAM167B, PER3, PER2, ANK3, PLEKHH2, ST3GAL2, MAPKAPK5, TRANK1, SESN2, ZNF692, AZI2, TSEN2, FGFBP1, MYO9A, PDSS1, PELP1, SH3GL2,
GUF1, TAF4, ABR, EPHA5, KCNK18, SIGLEC1, RNF25, CDNF, RNF135, MAK16, FAM20A, FCHO1, HSPE1, KIF27, TMEM17, CETN1, SUZ12, TRIM60, P3H3, BTG2, BROX, MRPL36, CAVIN3, SYT14, CROCC,
MRPL40, TTPAL, KLHL3, DCAF12, HTRA3, TAF1A, PRDM11, SORCS3, BMPR1A, FMO2, ECE1, EIF3E, THYN1, CTC1, TARDBP, IRF2BP1, TEX9, PACSIN1, LAMP2, RAPGEFL1, BRK1, OXTR, CYBA, CFAP410, TGM1,
NYX, TRIL, IRF2, CUL3, PFKP, NPAS3, PLCD3, TXNL4A, OLR1, TBPL2, EN2, PGLS, TNFRSF17, CHST1, FADD, EXPH5, MRI1, ALDH7A1, ATP4B, RCVRN, MED30, CABP5, DCLRE1A, ZMYND10, ZNF146,
MYF6, SNX2, MPP2, PSRC1, LSM3, ZNF646, TASOR, MTCL1, HCFC2, CPT1B, ARHGAP29, XPO6, CDC23, POLM, NXT1, PHYHIP, CEMIP, TMIE, CIITA, DDX18, TMED7, PREX1, MPST, TSKU, PUS10,
PCDHGB5, ROM1
